# UDP-D-xylose:beta-D-glucoside alpha-1,3-D-xylosyltransferase activity

Organism: Macaca mulatta
Source: Gene Ontology annotations
Aspect: molecular function
Evidence codes: IEA electronic annotation

Catalyzes the reaction: UDP-alpha-D-xylose + [protein with EGF-like domain]-3-O-(beta-D-glucosyl)-L-serine = UDP + [protein with EGF-like domain]-3-O-(alpha-D-xylosyl-(1->3)-beta-D-glucosyl)-L-serine.

Genes annotated directly (3):
- GXYLT1 (glucoside xylosyltransferase 1): enables, IEA
- GXYLT2 (glucoside xylosyltransferase 2): enables, IEA
- YAF2 (YY1 associated factor 2): enables, IEA

Identifier: GO:0140563
Parent terms: is a UDP-xylosyltransferase activity
